gjb3
Homo sapiens, Harmonizome dataset GeneRIF Biological Term Annotations

gap junction protein, beta 3, 31kDa. This gene is a member of the connexin gene family. The encoded protein is a component of gap junctions, which are composed of arrays of intercellular channels that provide a route for the diffusion of low molecular weight materials from cell to cell. Mutations in this gene can cause non-syndromic deafness or erythrokeratodermia variabilis, a skin disorder. Alternative splicing results in multiple transcript variants encoding the same protein. [provided by RefSeq, Jul 2008] (NCBI Entrez Gene Database, 2707)

Set type: biological term
Association: gene-biological term associations from literature-supported statements describing functions of genes
Measurement: association by literature curation

Genes (5):
- GJB6 (gap junction protein beta 6)
- KCNQ4 (potassium voltage-gated channel subfamily Q member 4)
- GJB4 (gap junction protein beta 4)
- GJB2 (gap junction protein beta 2)
- GJB3 (gap junction protein beta 3)
